GO term: regulation of division septum assembly
Species: Schizosaccharomyces pombe
Database: Gene Ontology annotations
Description: Any process that modulates the frequency, rate or extent of division septum formation. Division septum formation is the assembly and arrangement of a septum that spans the plasma membrane interface between progeny cells following cytokinesis.
Identifier: GO:0032955
Synonyms: regulation of division septum formation
Parent terms: is a regulation of cell septum assembly
Regulates: regulates division septum assembly
Child terms with annotated genes: positive regulation of division septum assembly (9); negative regulation of division septum assembly (2); regulation of mitotic division septum assembly (12)
Aspect: biological process
Evidence codes: IBA biological aspect of ancestor; IGI genetic interaction; IMP mutant phenotype

Genes annotated directly (4):
- scd1 (RhoGEF Scd1): involved in, IGI with gef1 PMID:12972551
- gef1 (RhoGEF for Cdc42 (Gef1)): involved in, IMP PMID:12529446; IBA
- rho1 (Rho family GTPase Rho1): involved in, IMP PMID:8887550
- cdc42 (Rho family GTPase Cdc42): involved in, IMP PMID:8887550

Further genes annotated to more specific terms (11):
- cdc11 (SIN component scaffold protein cdc11)
- cdc16 (two-component GAP Cdc16)
- cdc2 (cyclin-dependent protein kinase Cdk1/Cdc2)
- cdc7 (serine/threonine protein kinase SIN pathway Cdc7)
- etd1 (Spg1-binding protein Etd1)
- pdk1 (serine/threonine protein kinase Ppk21/Pdk1)
- ppb1 (calcium-dependent serine/threonine protein phosphatase calcineurin catalytic subunit Ppb1)
- rga7 (Rho-type GTPase-activating protein Rga7)
- rgf3 (RhoGEF for Rho1, Rgf3)
- sid2 (serine/threonine protein kinase (NDR family) Sid2)
- spg1 (GTPase Spg1)
